# DOK6

Organism: Homo sapiens
Source: miEAA, NPInter mature

microRNAs (9):
hsa-miR-26b-3p, hsa-miR-374a-3p, hsa-miR-362-3p, hsa-miR-96-3p, hsa-miR-329-3p, hsa-miR-2115-3p, hsa-miR-590-3p, hsa-miR-302c-3p, hsa-miR-218-1-3p
